Organism: Homo sapiens
Source: Enrichr library Rare Diseases AutoRIF Gene Lists
Set type: genes associated with a disease
Resource: https://amp.pharm.mssm.edu/geneshot/

Genes (11):
- EXT2 (exostosin glycosyltransferase 2)
- POLI (DNA polymerase iota)
- EXT1 (exostosin glycosyltransferase 1)
- BAD (BCL2 associated agonist of cell death)
- PIP (prolactin induced protein)
- BOLL (boule RNA binding protein)
- IHH (Indian hedgehog signaling molecule)
- PTHLH (parathyroid hormone like hormone)
- SOX9 (SRY-box transcription factor 9)
- AIDA (axin interactor, dorsalization associated)
- CAD (carbamoyl-phosphate synthetase 2, aspartate transcarbamylase, and dihydroorotase)

Gene list: Dysplasia epiphysealis hemimelica
